# CLTC

Organism: Homo sapiens
Source: miEAA, NPInter precursor

microRNAs (9):
- hsa-mir-99a
- hsa-mir-30c-1
- hsa-mir-4326
- hsa-mir-6807
- hsa-mir-216b
- hsa-mir-29c
- hsa-mir-122
- hsa-mir-206
- hsa-mir-421
